Organism: Homo sapiens
Source: TransmiR v3, ChIP-seq

Level 1: binding at a predicted promoter (347):
hsa-mir-10392, hsa-mir-10393, hsa-mir-10394, hsa-mir-10395, hsa-mir-10396a, hsa-mir-10397, hsa-mir-10398, hsa-mir-10399, hsa-mir-10400, hsa-mir-10401, hsa-mir-10523, hsa-mir-10525, hsa-mir-10a, hsa-mir-11401, hsa-mir-1179, hsa-mir-1182, hsa-mir-1184-1, hsa-mir-1184-2, hsa-mir-1184-3, hsa-mir-1205, hsa-mir-1206, hsa-mir-1207, hsa-mir-12114, hsa-mir-12115, hsa-mir-12116,
hsa-mir-12118, hsa-mir-12119, hsa-mir-12121, hsa-mir-12122, hsa-mir-12124, hsa-mir-12125, hsa-mir-12127, hsa-mir-12128, hsa-mir-12129, hsa-mir-12130, hsa-mir-12132, hsa-mir-12133, hsa-mir-12135, hsa-mir-12136, hsa-mir-1225, hsa-mir-1229, hsa-mir-1231, hsa-mir-1234, hsa-mir-1243, hsa-mir-1249, hsa-mir-1250, hsa-mir-1252, hsa-mir-1260b, hsa-mir-1271, hsa-mir-1272,
hsa-mir-1282, hsa-mir-1284, hsa-mir-1285-2, hsa-mir-129-2, hsa-mir-1301, hsa-mir-1302-10, hsa-mir-1302-2, hsa-mir-1302-3, hsa-mir-1302-9, hsa-mir-1305, hsa-mir-130a, hsa-mir-132, hsa-mir-137, hsa-mir-139, hsa-mir-141, hsa-mir-143, hsa-mir-144, hsa-mir-145, hsa-mir-1469, hsa-mir-146b, hsa-mir-151b, hsa-mir-152, hsa-mir-153-1, hsa-mir-153-2, hsa-mir-1538,
hsa-mir-181a-2, hsa-mir-181b-2, hsa-mir-181c, hsa-mir-181d, hsa-mir-1843, hsa-mir-185, hsa-mir-190a, hsa-mir-190b, hsa-mir-193b, hsa-mir-195, hsa-mir-196a-1, hsa-mir-197, hsa-mir-1976, hsa-mir-199b, hsa-mir-200a, hsa-mir-200b, hsa-mir-200c, hsa-mir-204, hsa-mir-210, hsa-mir-212, hsa-mir-219a-1, hsa-mir-23a, hsa-mir-24-2, hsa-mir-2682, hsa-mir-26a-1,
hsa-mir-26a-2, hsa-mir-26b, hsa-mir-27a, hsa-mir-3124, hsa-mir-3134, hsa-mir-3143, hsa-mir-3154, hsa-mir-3159, hsa-mir-3161, hsa-mir-3174, hsa-mir-3180-1, hsa-mir-3180-2, hsa-mir-3180-3, hsa-mir-3180-4, hsa-mir-3180-5, hsa-mir-3183, hsa-mir-3184, hsa-mir-3188, hsa-mir-3190, hsa-mir-3195, hsa-mir-3198-1, hsa-mir-3199-1, hsa-mir-3202-1, hsa-mir-3202-2, hsa-mir-320b-1,
hsa-mir-320e, hsa-mir-328, hsa-mir-330, hsa-mir-335, hsa-mir-338, hsa-mir-342, hsa-mir-34a, hsa-mir-3622a, hsa-mir-3622b, hsa-mir-3648-1, hsa-mir-3648-2, hsa-mir-3649, hsa-mir-3650, hsa-mir-365a, hsa-mir-3661, hsa-mir-3663, hsa-mir-3664, hsa-mir-3665, hsa-mir-3670-4, hsa-mir-3678, hsa-mir-371b, hsa-mir-378e, hsa-mir-378h, hsa-mir-378i, hsa-mir-3908,
hsa-mir-3913-1, hsa-mir-3913-2, hsa-mir-3915, hsa-mir-3919, hsa-mir-3921, hsa-mir-3927, hsa-mir-3928, hsa-mir-3975, hsa-mir-4251, hsa-mir-4256, hsa-mir-4262, hsa-mir-4267, hsa-mir-429, hsa-mir-4298, hsa-mir-4304, hsa-mir-4309, hsa-mir-4310, hsa-mir-4313, hsa-mir-4322, hsa-mir-4421, hsa-mir-4425, hsa-mir-4429, hsa-mir-4442, hsa-mir-4446, hsa-mir-4464,
hsa-mir-4477a, hsa-mir-4486, hsa-mir-4488, hsa-mir-4492, hsa-mir-4501, hsa-mir-4505, hsa-mir-4508, hsa-mir-450a-1, hsa-mir-450a-2, hsa-mir-450b, hsa-mir-4514, hsa-mir-4516, hsa-mir-4518, hsa-mir-451a, hsa-mir-4520-2, hsa-mir-4521, hsa-mir-4522, hsa-mir-4525, hsa-mir-4526, hsa-mir-4530, hsa-mir-4531, hsa-mir-4536-1, hsa-mir-4536-2, hsa-mir-455, hsa-mir-4638,
hsa-mir-4640, hsa-mir-4645, hsa-mir-4648, hsa-mir-4649, hsa-mir-4659b, hsa-mir-4660, hsa-mir-4664, hsa-mir-4669, hsa-mir-4673, hsa-mir-4674, hsa-mir-4678, hsa-mir-4683, hsa-mir-4690, hsa-mir-4710, hsa-mir-4712, hsa-mir-4713, hsa-mir-4714, hsa-mir-4716, hsa-mir-4726, hsa-mir-4728, hsa-mir-4731, hsa-mir-4732, hsa-mir-4734, hsa-mir-4736, hsa-mir-4737,
hsa-mir-4743, hsa-mir-4746, hsa-mir-4754, hsa-mir-4757, hsa-mir-4758, hsa-mir-4767, hsa-mir-4793, hsa-mir-4794, hsa-mir-4796, hsa-mir-492, hsa-mir-497, hsa-mir-4999, hsa-mir-499b, hsa-mir-5002, hsa-mir-5004, hsa-mir-5008, hsa-mir-505, hsa-mir-5087, hsa-mir-5093, hsa-mir-5188, hsa-mir-5189, hsa-mir-5190, hsa-mir-5191, hsa-mir-542, hsa-mir-548ak,
hsa-mir-548aq, hsa-mir-548e, hsa-mir-548f-2, hsa-mir-548f-3, hsa-mir-548f-5, hsa-mir-548h-2, hsa-mir-548t, hsa-mir-548v, hsa-mir-561, hsa-mir-563, hsa-mir-568, hsa-mir-5684, hsa-mir-5692c-2, hsa-mir-5693, hsa-mir-5696, hsa-mir-5699, hsa-mir-5703, hsa-mir-5704, hsa-mir-5707, hsa-mir-5708, hsa-mir-592, hsa-mir-595, hsa-mir-604, hsa-mir-606, hsa-mir-607,
hsa-mir-6073, hsa-mir-6076, hsa-mir-6077, hsa-mir-6080, hsa-mir-6083, hsa-mir-6089-1, hsa-mir-6090, hsa-mir-612, hsa-mir-6129, hsa-mir-6131, hsa-mir-616, hsa-mir-639, hsa-mir-642a, hsa-mir-642b, hsa-mir-6500, hsa-mir-6504, hsa-mir-6505, hsa-mir-651, hsa-mir-6511a-2, hsa-mir-6529, hsa-mir-657, hsa-mir-661, hsa-mir-670, hsa-mir-6716, hsa-mir-6724-1,
hsa-mir-6724-3, hsa-mir-6730, hsa-mir-6731, hsa-mir-6744, hsa-mir-6770-2, hsa-mir-6782, hsa-mir-6787, hsa-mir-6788, hsa-mir-6791, hsa-mir-6796, hsa-mir-6813, hsa-mir-6821, hsa-mir-6842, hsa-mir-6859-2, hsa-mir-6886, hsa-mir-6887, hsa-mir-7-2, hsa-mir-7-3, hsa-mir-711, hsa-mir-7112, hsa-mir-7114, hsa-mir-7151, hsa-mir-7155, hsa-mir-718, hsa-mir-7844,
hsa-mir-7845, hsa-mir-7846, hsa-mir-7847, hsa-mir-7854, hsa-mir-7855, hsa-mir-7973-2, hsa-mir-8059, hsa-mir-8065, hsa-mir-8075, hsa-mir-8078, hsa-mir-8082, hsa-mir-8085, hsa-mir-9-1, hsa-mir-9-2, hsa-mir-9-3, hsa-mir-938, hsa-mir-9718, hsa-mir-9851, hsa-mir-9898, hsa-mir-9899, hsa-mir-9903, hsa-mir-9986

Level 2: binding at a promoter supported by high-throughput data (756):
hsa-let-7a-1, hsa-let-7d, hsa-let-7f-1, hsa-let-7f-2, hsa-let-7g, hsa-let-7i, hsa-mir-101-1, hsa-mir-101-2, hsa-mir-103a-1, hsa-mir-103a-2, hsa-mir-106b, hsa-mir-107, hsa-mir-1178, hsa-mir-1180, hsa-mir-1181, hsa-mir-1183, hsa-mir-1199, hsa-mir-1200, hsa-mir-1203, hsa-mir-1204, hsa-mir-1224, hsa-mir-1226, hsa-mir-1227, hsa-mir-1228, hsa-mir-1233-1,
hsa-mir-1233-2, hsa-mir-1236, hsa-mir-1237, hsa-mir-1238, hsa-mir-1244-1, hsa-mir-1248, hsa-mir-1253, hsa-mir-1254-1, hsa-mir-1255a, hsa-mir-1255b-2, hsa-mir-1256, hsa-mir-1258, hsa-mir-1266, hsa-mir-1268b, hsa-mir-1273c, hsa-mir-1273d, hsa-mir-1273f, hsa-mir-1273g, hsa-mir-1276, hsa-mir-1277, hsa-mir-1278, hsa-mir-128-1, hsa-mir-1281, hsa-mir-1285-1, hsa-mir-1287,
hsa-mir-1288, hsa-mir-1289-1, hsa-mir-1290, hsa-mir-1291, hsa-mir-1292, hsa-mir-1293, hsa-mir-1294, hsa-mir-1296, hsa-mir-1302-11, hsa-mir-1302-4, hsa-mir-1302-5, hsa-mir-1303, hsa-mir-1304, hsa-mir-1306, hsa-mir-1307, hsa-mir-130b, hsa-mir-1322, hsa-mir-1343, hsa-mir-135b, hsa-mir-140, hsa-mir-146a, hsa-mir-147b, hsa-mir-148a, hsa-mir-151a, hsa-mir-1537,
hsa-mir-1539, hsa-mir-15a, hsa-mir-15b, hsa-mir-16-1, hsa-mir-16-2, hsa-mir-17, hsa-mir-182, hsa-mir-1825, hsa-mir-183, hsa-mir-186, hsa-mir-187, hsa-mir-188, hsa-mir-18a, hsa-mir-1908, hsa-mir-1909, hsa-mir-191, hsa-mir-1913, hsa-mir-1914, hsa-mir-1915, hsa-mir-192, hsa-mir-193a, hsa-mir-194-2, hsa-mir-196b, hsa-mir-19a, hsa-mir-19b-1,
hsa-mir-208b, hsa-mir-20a, hsa-mir-21, hsa-mir-2110, hsa-mir-2116, hsa-mir-218-1, hsa-mir-22, hsa-mir-224, hsa-mir-2276, hsa-mir-2277, hsa-mir-2278, hsa-mir-2355, hsa-mir-23b, hsa-mir-23c, hsa-mir-24-1, hsa-mir-2467, hsa-mir-25, hsa-mir-27b, hsa-mir-28, hsa-mir-2861, hsa-mir-2909, hsa-mir-29b-2, hsa-mir-29c, hsa-mir-301a, hsa-mir-301b,
hsa-mir-3064, hsa-mir-30b, hsa-mir-30c-1, hsa-mir-30d, hsa-mir-30e, hsa-mir-3115, hsa-mir-3116-1, hsa-mir-3121, hsa-mir-3122, hsa-mir-3125, hsa-mir-3126, hsa-mir-3127, hsa-mir-3128, hsa-mir-3130-2, hsa-mir-3132, hsa-mir-3133, hsa-mir-3135a, hsa-mir-3136, hsa-mir-3137, hsa-mir-3138, hsa-mir-3139, hsa-mir-3140, hsa-mir-3142, hsa-mir-3145, hsa-mir-3146,
hsa-mir-3150a, hsa-mir-3153, hsa-mir-3155a, hsa-mir-3157, hsa-mir-3158-1, hsa-mir-3160-1, hsa-mir-3162, hsa-mir-3163, hsa-mir-3164, hsa-mir-3165, hsa-mir-3170, hsa-mir-3173, hsa-mir-3176, hsa-mir-3177, hsa-mir-3178, hsa-mir-3179-1, hsa-mir-3179-4, hsa-mir-3181, hsa-mir-3189, hsa-mir-3191, hsa-mir-3192, hsa-mir-3193, hsa-mir-3194, hsa-mir-3196, hsa-mir-3198-2,
hsa-mir-3199-2, hsa-mir-32, hsa-mir-3200, hsa-mir-320a, hsa-mir-320b-2, hsa-mir-324, hsa-mir-326, hsa-mir-339, hsa-mir-33a, hsa-mir-33b, hsa-mir-340, hsa-mir-345, hsa-mir-3605, hsa-mir-3607, hsa-mir-3609, hsa-mir-3610, hsa-mir-3611, hsa-mir-3613, hsa-mir-3614, hsa-mir-3615, hsa-mir-3618, hsa-mir-362, hsa-mir-3620, hsa-mir-3621, hsa-mir-3646,
hsa-mir-3651, hsa-mir-3652, hsa-mir-3653, hsa-mir-3654, hsa-mir-3655, hsa-mir-3656, hsa-mir-3657, hsa-mir-3658, hsa-mir-3659, hsa-mir-365b, hsa-mir-3662, hsa-mir-3671, hsa-mir-3675, hsa-mir-3677, hsa-mir-3679, hsa-mir-3680-1, hsa-mir-3680-2, hsa-mir-3682, hsa-mir-3684, hsa-mir-3688-2, hsa-mir-3691, hsa-mir-3692, hsa-mir-374a, hsa-mir-374b, hsa-mir-375,
hsa-mir-378a, hsa-mir-378d-2, hsa-mir-378g, hsa-mir-378j, hsa-mir-3909, hsa-mir-3912, hsa-mir-3916, hsa-mir-3917, hsa-mir-3926-1, hsa-mir-3929, hsa-mir-3936, hsa-mir-3938, hsa-mir-3939, hsa-mir-3940, hsa-mir-3941, hsa-mir-3942, hsa-mir-3944, hsa-mir-3960, hsa-mir-3973, hsa-mir-3978, hsa-mir-421, hsa-mir-423, hsa-mir-425, hsa-mir-4257, hsa-mir-4258,
hsa-mir-4263, hsa-mir-4281, hsa-mir-4285, hsa-mir-4287, hsa-mir-4292, hsa-mir-4295, hsa-mir-4306, hsa-mir-4308, hsa-mir-4312, hsa-mir-4315-1, hsa-mir-4315-2, hsa-mir-4317, hsa-mir-4320, hsa-mir-4323, hsa-mir-4326, hsa-mir-4422, hsa-mir-4424, hsa-mir-4434, hsa-mir-4438, hsa-mir-4440, hsa-mir-4441, hsa-mir-4444-1, hsa-mir-4448, hsa-mir-4449, hsa-mir-4451,
hsa-mir-4453, hsa-mir-4458, hsa-mir-4459, hsa-mir-4467, hsa-mir-4469, hsa-mir-4470, hsa-mir-4473, hsa-mir-4474, hsa-mir-4479, hsa-mir-4482, hsa-mir-4489, hsa-mir-4498, hsa-mir-4499, hsa-mir-449a, hsa-mir-449b, hsa-mir-449c, hsa-mir-4500, hsa-mir-4503, hsa-mir-4504, hsa-mir-4506, hsa-mir-4511, hsa-mir-4512, hsa-mir-4515, hsa-mir-4517, hsa-mir-4519,
hsa-mir-452, hsa-mir-4520-1, hsa-mir-4523, hsa-mir-4534, hsa-mir-4535, hsa-mir-454, hsa-mir-4632, hsa-mir-4633, hsa-mir-4637, hsa-mir-4639, hsa-mir-4641, hsa-mir-4642, hsa-mir-4644, hsa-mir-4646, hsa-mir-4647, hsa-mir-4651, hsa-mir-4653, hsa-mir-4654, hsa-mir-4655, hsa-mir-4657, hsa-mir-4658, hsa-mir-4659a, hsa-mir-4663, hsa-mir-4665, hsa-mir-4667,
hsa-mir-4668, hsa-mir-4671, hsa-mir-4672, hsa-mir-4676, hsa-mir-4677, hsa-mir-4680, hsa-mir-4681, hsa-mir-4685, hsa-mir-4687, hsa-mir-4688, hsa-mir-4691, hsa-mir-4695, hsa-mir-4696, hsa-mir-4699, hsa-mir-4700, hsa-mir-4701, hsa-mir-4706, hsa-mir-4707, hsa-mir-4709, hsa-mir-4720, hsa-mir-4721, hsa-mir-4722, hsa-mir-4723, hsa-mir-4724, hsa-mir-4725,
hsa-mir-4727, hsa-mir-4729, hsa-mir-4730, hsa-mir-4733, hsa-mir-4738, hsa-mir-4741, hsa-mir-4742, hsa-mir-4744, hsa-mir-4745, hsa-mir-4747, hsa-mir-4748, hsa-mir-4749, hsa-mir-4750, hsa-mir-4751, hsa-mir-4753, hsa-mir-4755, hsa-mir-4756, hsa-mir-4761, hsa-mir-4762, hsa-mir-4764, hsa-mir-4765, hsa-mir-4766, hsa-mir-4769, hsa-mir-4771-2, hsa-mir-4774,
hsa-mir-4775, hsa-mir-4777, hsa-mir-4779, hsa-mir-4781, hsa-mir-4782, hsa-mir-4784, hsa-mir-4785, hsa-mir-4786, hsa-mir-4795, hsa-mir-4797, hsa-mir-4799, hsa-mir-4800, hsa-mir-4803, hsa-mir-4804, hsa-mir-484, hsa-mir-486-1, hsa-mir-491, hsa-mir-499a, hsa-mir-5000, hsa-mir-5001, hsa-mir-5003, hsa-mir-5006, hsa-mir-5009, hsa-mir-500a, hsa-mir-500b,
hsa-mir-501, hsa-mir-5010, hsa-mir-502, hsa-mir-5047, hsa-mir-5088, hsa-mir-5089, hsa-mir-5090, hsa-mir-5091, hsa-mir-5092, hsa-mir-5094, hsa-mir-5095, hsa-mir-5096, hsa-mir-5192, hsa-mir-5193, hsa-mir-5194, hsa-mir-532, hsa-mir-544b, hsa-mir-545, hsa-mir-548a-3, hsa-mir-548aa-2, hsa-mir-548ac, hsa-mir-548al, hsa-mir-548am, hsa-mir-548an, hsa-mir-548ar,
hsa-mir-548as, hsa-mir-548at, hsa-mir-548aw, hsa-mir-548b, hsa-mir-548bb, hsa-mir-548c, hsa-mir-548d-1, hsa-mir-548h-1, hsa-mir-548h-3, hsa-mir-548j, hsa-mir-548k, hsa-mir-548l, hsa-mir-548n, hsa-mir-548o-2, hsa-mir-548s, hsa-mir-548u, hsa-mir-550a-1, hsa-mir-550a-2, hsa-mir-550a-3, hsa-mir-551a, hsa-mir-551b, hsa-mir-553, hsa-mir-554, hsa-mir-555, hsa-mir-556,
hsa-mir-5572, hsa-mir-558, hsa-mir-5581, hsa-mir-5582, hsa-mir-5584, hsa-mir-5585, hsa-mir-5586, hsa-mir-5587, hsa-mir-5588, hsa-mir-559, hsa-mir-562, hsa-mir-564, hsa-mir-566, hsa-mir-567, hsa-mir-5682, hsa-mir-5687, hsa-mir-5688, hsa-mir-569, hsa-mir-5690, hsa-mir-5695, hsa-mir-5697, hsa-mir-5706, hsa-mir-574, hsa-mir-576, hsa-mir-578,
hsa-mir-5787, hsa-mir-579, hsa-mir-580, hsa-mir-581, hsa-mir-582, hsa-mir-583, hsa-mir-584, hsa-mir-586, hsa-mir-588, hsa-mir-589, hsa-mir-590, hsa-mir-591, hsa-mir-593, hsa-mir-597, hsa-mir-600, hsa-mir-601, hsa-mir-603, hsa-mir-6070, hsa-mir-6075, hsa-mir-6079, hsa-mir-608, hsa-mir-6081, hsa-mir-6084, hsa-mir-609, hsa-mir-611,
hsa-mir-6124, hsa-mir-6125, hsa-mir-613, hsa-mir-6132, hsa-mir-6133, hsa-mir-614, hsa-mir-617, hsa-mir-618, hsa-mir-619, hsa-mir-620, hsa-mir-621, hsa-mir-623, hsa-mir-624, hsa-mir-625, hsa-mir-626, hsa-mir-627, hsa-mir-628, hsa-mir-629, hsa-mir-630, hsa-mir-632, hsa-mir-634, hsa-mir-635, hsa-mir-636, hsa-mir-637, hsa-mir-638,
hsa-mir-640, hsa-mir-641, hsa-mir-643, hsa-mir-644a, hsa-mir-647, hsa-mir-648, hsa-mir-6501, hsa-mir-6506, hsa-mir-6508, hsa-mir-6509, hsa-mir-6511a-1, hsa-mir-6511b-1, hsa-mir-6511b-2, hsa-mir-6512, hsa-mir-6513, hsa-mir-6514, hsa-mir-6515, hsa-mir-6516, hsa-mir-652, hsa-mir-658, hsa-mir-659, hsa-mir-660, hsa-mir-664a, hsa-mir-664b, hsa-mir-671,
hsa-mir-6717, hsa-mir-6721, hsa-mir-6726, hsa-mir-6727, hsa-mir-6728, hsa-mir-6729, hsa-mir-6732, hsa-mir-6733, hsa-mir-6734, hsa-mir-6735, hsa-mir-6736, hsa-mir-6737, hsa-mir-6738, hsa-mir-6739, hsa-mir-6740, hsa-mir-6741, hsa-mir-6742, hsa-mir-6743, hsa-mir-6745, hsa-mir-6746, hsa-mir-6747, hsa-mir-6748, hsa-mir-6749, hsa-mir-6750, hsa-mir-6751,
hsa-mir-6752, hsa-mir-6753, hsa-mir-6754, hsa-mir-6755, hsa-mir-6756, hsa-mir-6757, hsa-mir-6758, hsa-mir-6759, hsa-mir-676, hsa-mir-6761, hsa-mir-6762, hsa-mir-6766, hsa-mir-6767, hsa-mir-6768, hsa-mir-6769a, hsa-mir-6769b, hsa-mir-6770-1, hsa-mir-6770-3, hsa-mir-6772, hsa-mir-6773, hsa-mir-6774, hsa-mir-6775, hsa-mir-6776, hsa-mir-6777, hsa-mir-6778,
hsa-mir-6779, hsa-mir-6780a, hsa-mir-6780b, hsa-mir-6781, hsa-mir-6783, hsa-mir-6784, hsa-mir-6785, hsa-mir-6786, hsa-mir-6789, hsa-mir-6790, hsa-mir-6792, hsa-mir-6793, hsa-mir-6797, hsa-mir-6798, hsa-mir-6800, hsa-mir-6801, hsa-mir-6802, hsa-mir-6803, hsa-mir-6804, hsa-mir-6805, hsa-mir-6806, hsa-mir-6807, hsa-mir-6809, hsa-mir-6810, hsa-mir-6812,
hsa-mir-6814, hsa-mir-6816, hsa-mir-6817, hsa-mir-6818, hsa-mir-6819, hsa-mir-6820, hsa-mir-6822, hsa-mir-6823, hsa-mir-6824, hsa-mir-6825, hsa-mir-6826, hsa-mir-6827, hsa-mir-6828, hsa-mir-6829, hsa-mir-6830, hsa-mir-6831, hsa-mir-6832, hsa-mir-6833, hsa-mir-6834, hsa-mir-6835, hsa-mir-6836, hsa-mir-6837, hsa-mir-6838, hsa-mir-6839, hsa-mir-6840,
hsa-mir-6843, hsa-mir-6844, hsa-mir-6846, hsa-mir-6847, hsa-mir-6848, hsa-mir-6849, hsa-mir-6850, hsa-mir-6851, hsa-mir-6852, hsa-mir-6853, hsa-mir-6854, hsa-mir-6855, hsa-mir-6856, hsa-mir-6857, hsa-mir-6858, hsa-mir-6859-1, hsa-mir-6859-3, hsa-mir-6861, hsa-mir-6862-1, hsa-mir-6862-2, hsa-mir-6864, hsa-mir-6865, hsa-mir-6866, hsa-mir-6868, hsa-mir-6869,
hsa-mir-6870, hsa-mir-6871, hsa-mir-6872, hsa-mir-6873, hsa-mir-6874, hsa-mir-6876, hsa-mir-6877, hsa-mir-6878, hsa-mir-6879, hsa-mir-6880, hsa-mir-6881, hsa-mir-6882, hsa-mir-6883, hsa-mir-6884, hsa-mir-6885, hsa-mir-6888, hsa-mir-6889, hsa-mir-6890, hsa-mir-6891, hsa-mir-6892, hsa-mir-6893, hsa-mir-6894, hsa-mir-6895, hsa-mir-7-1, hsa-mir-7106,
hsa-mir-7107, hsa-mir-7108, hsa-mir-7109, hsa-mir-7110, hsa-mir-7111, hsa-mir-7113, hsa-mir-7150, hsa-mir-7157, hsa-mir-7161, hsa-mir-744, hsa-mir-760, hsa-mir-761, hsa-mir-762, hsa-mir-7641-2, hsa-mir-765, hsa-mir-766, hsa-mir-769, hsa-mir-7703, hsa-mir-7704, hsa-mir-7705, hsa-mir-7706, hsa-mir-7843, hsa-mir-7851, hsa-mir-7974, hsa-mir-7976,
hsa-mir-8055, hsa-mir-8057, hsa-mir-8063, hsa-mir-8064, hsa-mir-8066, hsa-mir-8072, hsa-mir-8076, hsa-mir-8077, hsa-mir-8086, hsa-mir-873, hsa-mir-876, hsa-mir-877, hsa-mir-921, hsa-mir-922, hsa-mir-92a-1, hsa-mir-92b, hsa-mir-93, hsa-mir-933, hsa-mir-937, hsa-mir-939, hsa-mir-940, hsa-mir-941-1, hsa-mir-941-2, hsa-mir-941-3, hsa-mir-941-4,
hsa-mir-941-5, hsa-mir-942, hsa-mir-943, hsa-mir-95, hsa-mir-96, hsa-mir-98

Transcription factor: ZNF687 (zinc finger protein 687)
